microRNA set: homeostasis of number of cells (GO:0048872)
Species: Rattus norvegicus
Database: miEAA, GO Annotations indirect mature

microRNAs (5):
- rno-miR-130b-3p
- rno-miR-133a-3p
- rno-miR-29a-3p
- rno-miR-30c-1-3p
- rno-miR-384-5p
